Organism: Homo sapiens
Source: Enrichr library PanglaoDB Augmented 2021
Set type: marker genes of a cell type
Resource: https://panglaodb.se/

Genes (100):
- ACTA2 (actin alpha 2, smooth muscle)
- ADAM33 (ADAM metallopeptidase domain 33)
- ADAMTS5 (ADAM metallopeptidase with thrombospondin type 1 motif 5)
- ADAMTSL1 (ADAMTS like 1)
- ADGRL4 (adhesion G protein-coupled receptor L4)
- ANGPTL2 (angiopoietin like 2)
- AQP1 (aquaporin 1 (Colton blood group))
- BGN (biglycan)
- C1QTNF5 (C1q and TNF related 5)
- C1R (complement C1r)
- C1S (complement C1s)
- CALD1 (caldesmon 1)
- CCDC80 (coiled-coil domain containing 80)
- CDH11 (cadherin 11)
- CNN1 (calponin 1)
- COL12A1 (collagen type XII alpha 1 chain)
- COL14A1 (collagen type XIV alpha 1 chain)
- COL16A1 (collagen type XVI alpha 1 chain)
- COL1A1 (collagen type I alpha 1 chain)
- COL1A2 (collagen type I alpha 2 chain)
- COL3A1 (collagen type III alpha 1 chain)
- COL4A1 (collagen type IV alpha 1 chain)
- COL4A2 (collagen type IV alpha 2 chain)
- COL5A1 (collagen type V alpha 1 chain)
- COL5A2 (collagen type V alpha 2 chain)
- COL6A1 (collagen type VI alpha 1 chain)
- COL6A3 (collagen type VI alpha 3 chain)
- CRYAB (crystallin alpha B)
- CXCL12 (C-X-C motif chemokine ligand 12)
- DAAM2 (dishevelled associated activator of morphogenesis 2)
- DCN (decorin)
- DDR2 (discoidin domain receptor tyrosine kinase 2)
- DES (desmin)
- DKK3 (dickkopf Wnt signaling pathway inhibitor 3)
- EDNRA (endothelin receptor type A)
- EFEMP2 (EGF-like fibulin extracellular matrix protein 2)
- ELN (elastin)
- FAP (fibroblast activation protein alpha)
- FBN1 (fibrillin 1)
- FBXL7 (F-box and leucine rich repeat protein 7)
- FIBIN (fin bud initiation factor homolog)
- FLNC (filamin C)
- FMOD (fibromodulin)
- FN1 (fibronectin 1)
- FSTL1 (follistatin like 1)
- GFAP (glial fibrillary acidic protein)
- GJA1 (gap junction protein alpha 1)
- HSPB2 (heat shock protein family B (small) member 2)
- HSPB6 (heat shock protein family B (small) member 6)
- HTRA1 (HtrA serine peptidase 1)
- IGFBP5 (insulin like growth factor binding protein 5)
- ISLR (immunoglobulin superfamily containing leucine rich repeat)
- LAMA2 (laminin subunit alpha 2)
- LAMA4 (laminin subunit alpha 4)
- LAMB2 (laminin subunit beta 2)
- LDB2 (LIM domain binding 2)
- LMOD1 (leiomodin 1)
- LRP1 (LDL receptor related protein 1)
- LUM (lumican)
- MEDAG (mesenteric estrogen dependent adipogenesis)
- MFAP4 (microfibril associated protein 4)
- MMP2 (matrix metallopeptidase 2)
- MRGPRF (MAS related GPR family member F)
- MXRA5 (matrix remodeling associated 5)
- MYL9 (myosin light chain 9)
- MYLK (myosin light chain kinase)
- MYOCD (myocardin)
- NTM (neurotrimin)
- OLFML3 (olfactomedin like 3)
- PALLD (palladin, cytoskeletal associated protein)
- PAMR1 (peptidase domain containing associated with muscle regeneration 1)
- PARVA (parvin alpha)
- PCDH18 (protocadherin 18)
- PDGFRA (platelet derived growth factor receptor alpha)
- PDGFRB (platelet derived growth factor receptor beta)
- PHLDB1 (pleckstrin homology like domain family B member 1)
- PLPP3 (phospholipid phosphatase 3)
- PLSCR4 (phospholipid scramblase 4)
- PODN (podocan)
- POSTN (periostin)
- PPP1R3C (protein phosphatase 1 regulatory subunit 3C)
- PRKG1 (protein kinase cGMP-dependent 1)
- PRRX1 (paired related homeobox 1)
- PTN (pleiotrophin)
- RASL12 (RAS like family 12)
- SLIT3 (slit guidance ligand 3)
- SOD3 (superoxide dismutase 3)
- SPARC (secreted protein acidic and cysteine rich)
- SULF1 (sulfatase 1)
- SVEP1 (sushi, von Willebrand factor type A, EGF and pentraxin domain containing 1)
- TAGLN (transgelin)
- TEK (TEK receptor tyrosine kinase)
- THBS2 (thrombospondin 2)
- THY1 (Thy-1 cell surface antigen)
- TIMP3 (TIMP metallopeptidase inhibitor 3)
- TMEM47 (transmembrane protein 47)
- TNS1 (tensin 1)
- TNS2 (tensin 2)
- TPM1 (tropomyosin 1)
- TPM2 (tropomyosin 2)

Set: Myofibroblasts
